Organism: Homo sapiens
Source: miEAA, miRTarBase mature

microRNAs (79):
hsa-miR-1250-3p, hsa-miR-519b-3p, hsa-miR-130b-3p, hsa-miR-20b-5p, hsa-miR-324-5p, hsa-miR-3120-3p, hsa-miR-4760-3p, hsa-miR-197-3p, hsa-miR-6833-5p, hsa-miR-454-3p, hsa-miR-203a-3p, hsa-miR-1250-5p, hsa-miR-130a-3p, hsa-miR-548f-5p, hsa-miR-19a-3p, hsa-miR-339-5p, hsa-miR-302c-5p, hsa-miR-92b-3p, hsa-miR-548az-5p, hsa-miR-519c-3p, hsa-miR-19b-3p, hsa-miR-20a-5p, hsa-miR-4491, hsa-miR-181c-5p, hsa-miR-29a-3p,
hsa-miR-4671-5p, hsa-miR-6124, hsa-miR-153-5p, hsa-miR-320a-3p, hsa-miR-615-3p, hsa-miR-205-5p, hsa-miR-149-5p, hsa-miR-526b-3p, hsa-miR-22-5p, hsa-miR-6794-3p, hsa-miR-3666, hsa-miR-577, hsa-miR-500a-3p, hsa-miR-5696, hsa-miR-548t-5p, hsa-miR-519a-3p, hsa-miR-4696, hsa-miR-3148, hsa-miR-3613-3p, hsa-miR-2054, hsa-miR-106a-5p, hsa-miR-664b-3p, hsa-miR-548x-5p, hsa-miR-5683, hsa-miR-548aw,
hsa-miR-4282, hsa-miR-181b-5p, hsa-miR-579-3p, hsa-miR-483-3p, hsa-miR-16-5p, hsa-miR-664a-3p, hsa-miR-451b, hsa-miR-301a-3p, hsa-miR-1245b-3p, hsa-miR-3190-3p, hsa-miR-944, hsa-miR-301b-3p, hsa-miR-181a-5p, hsa-miR-186-5p, hsa-miR-31-3p, hsa-miR-4295, hsa-miR-548aj-5p, hsa-miR-1260b, hsa-miR-519d-3p, hsa-miR-1468-3p, hsa-miR-552-5p, hsa-miR-93-5p, hsa-miR-181d-5p, hsa-miR-4657, hsa-miR-744-5p,
hsa-miR-17-5p, hsa-miR-6715b-3p, hsa-miR-548g-5p, hsa-miR-106b-5p

microRNA set: RAN
